# lymphoid progenitor cell differentiation

Organism: Danio rerio
Source: ZFIN single-gene phenotypes, by affected structure or process
Aspect: biological process

The process in which a precursor cell type acquires the specialized features of a lymphoid progenitor cell. Lymphoid progenitor cells include progenitor cells for any of the lymphoid lineages.

Genes whose perturbation gives this phenotype (3):
- tgfb1b (transforming growth factor, beta 1b): (decreased occurrence) tgfb1b<zf2126/zf2126> ZDB-PUB-170624-8
- ikzf1 (IKAROS family zinc finger 1 (Ikaros)): (disrupted) ikzf1<fr105/fr105> ZDB-PUB-221211-5; (disrupted) ikzf1<t24980/t24980> ZDB-PUB-221211-5
- bloc1s2 (biogenesis of lysosomal organelles complex 1 subunit 2): (increased occurrence) bloc1s2<ioz8/ioz8> ZDB-PUB-161011-12

Identifier: GO:0002320
Parent terms: is a hematopoietic progenitor cell differentiation
